Gene set: Eyelid Diseases
Species: Homo sapiens
Database: Harmonizome dataset CTD Gene-Disease Associations
Link: http://ctdbase.org/detail.go?type=disease&acc=MESH:D005141
Set type: disease
Association: gene-disease associations by manual literature curation
Measurement: association by literature curation

Genes (36):
- CSF2 (colony stimulating factor 2)
- IFNG (interferon gamma)
- DICER1 (dicer 1, ribonuclease III)
- CXCL8 (C-X-C motif chemokine ligand 8)
- LCMT2 (leucine carboxyl methyltransferase 2)
- PRPF18 (pre-mRNA processing factor 18)
- PECAM1 (platelet and endothelial cell adhesion molecule 1)
- CERT1 (ceramide transporter 1)
- QPRT (quinolinate phosphoribosyltransferase)
- RYBP (RING1 and YY1 binding protein)
- BMP2K (BMP2 inducible kinase)
- EHD2 (EH domain containing 2)
- PARP1 (poly(ADP-ribose) polymerase 1)
- ATG12 (autophagy related 12)
- ZNF85 (zinc finger protein 85)
- USP9X (ubiquitin specific peptidase 9 X-linked)
- NUCKS1 (nuclear casein kinase and cyclin dependent kinase substrate 1)
- ATXN3 (ataxin 3)
- MAPK3 (mitogen-activated protein kinase 3)
- VAT1 (vesicle amine transport 1)
- LRRFIP1 (LRR binding FLII interacting protein 1)
- MAPK1 (mitogen-activated protein kinase 1)
- IL6 (interleukin 6)
- BDNF (brain derived neurotrophic factor)
- AMBRA1 (autophagy and beclin 1 regulator 1)
- CFLAR (CASP8 and FADD like apoptosis regulator)
- METAP2 (methionyl aminopeptidase 2)
- KPNB1 (karyopherin subunit beta 1)
- TNF (tumor necrosis factor)
- ZBTB35 (zinc finger and BTB domain containing 35)
- IRF9 (interferon regulatory factor 9)
- ANGPT1 (angiopoietin 1)
- CD44 (CD44 molecule (IN blood group))
- IGF1R (insulin like growth factor 1 receptor)
- ZBTB18 (zinc finger and BTB domain containing 18)
- VEZT (vezatin, adherens junctions transmembrane protein)
